Organism: Rattus norvegicus
Source: Alliance of Genome Resources disease annotations
Evidence codes: IEA electronic annotation

Associated genes (1):
- Plec (plectin): implicated via orthology, IEA based on PLEC (Hsa)

Disease: autosomal recessive limb-girdle muscular dystrophy type 2Q
An autosomal recessive limb-girdle muscular dystrophy that has material basis in homozygous mutation in the PLEC1 gene.
Identifier: DOID:0110285
Synonyms: autosomal recessive limb-girdle muscular dystrophy 17; autosomal recessive limb-girdle muscular dystrophy due to plectin deficiency; LGMD2Q; LGMDR17; limb-girdle muscular dystrophy, type 2Q
Parent terms: is a autosomal recessive limb-girdle muscular dystrophy
